Organism: Homo sapiens
Source: DSigDB
Evidence: PubChem bioassay activity

Targets (7):
- KCNJ1 (potassium inwardly rectifying channel subfamily J member 1)
- MRGPRX1 (MAS related GPR family member X1)
- NPY1R (neuropeptide Y receptor Y1)
- NPY2R (neuropeptide Y receptor Y2)
- RGS4 (regulator of G protein signaling 4)
- SLC5A7 (solute carrier family 5 member 7)
- TSHR (thyroid stimulating hormone receptor): Potency 0.631 uM

Compound: ST092443
